Organism: Rattus norvegicus
Source: Wikipathways, Enrichment Map gene sets

Genes (38):
- Psmc6 (proteasome 26S subunit, ATPase 6)
- Psma2 (proteasome 20S subunit alpha 2)
- Psmc2 (proteasome 26S subunit, ATPase 2)
- Psmc3 (proteasome 26S subunit, ATPase 3)
- Psmd11 (proteasome 26S subunit, non-ATPase 11)
- Psmd13 (proteasome 26S subunit, non-ATPase 13)
- Ube2d3 (ubiquitin-conjugating enzyme E2D 3)
- Psmd5 (proteasome 26S subunit, non-ATPase 5)
- Psmd6 (proteasome 26S subunit, non-ATPase 6)
- Psmb4 (proteasome 20S subunit beta 4)
- Psma5 (proteasome 20S subunit alpha 5)
- Psmd2 (proteasome 26S subunit ubiquitin receptor, non-ATPase 2)
- Rpn1 (ribophorin I)
- Ifng (interferon gamma)
- Psmd3 (proteasome 26S subunit, non-ATPase 3)
- Ube2b (ubiquitin-conjugating enzyme E2B)
- Rpn2 (ribophorin II)
- Psme1 (proteasome activator subunit 1)
- Psmb6l1 (proteasome 20S subunit beta 6 like 1)
- Psme2 (proteasome activator subunit 2)
- Psmb5 (proteasome 20S subunit beta 5)
- Ube2d1 (ubiquitin-conjugating enzyme E2D 1)
- Uchl3 (ubiquitin C-terminal hydrolase L3)
- Psmc4 (proteasome 26S subunit, ATPase 4)
- Psma7 (proteasome 20S subunit alpha 7)
- Psmd4 (proteasome 26S subunit ubiquitin receptor, non-ATPase 4)
- Psmd7 (proteasome 26S subunit, non-ATPase 7)
- Psmd12 (proteasome 26S subunit, non-ATPase 12)
- Psmb8 (proteasome 20S subunit beta 8)
- Uchl1 (ubiquitin C-terminal hydrolase L1)
- Psmb1 (proteasome 20S subunit beta 1)
- Psmc5 (proteasome 26S subunit, ATPase 5)
- Psmd8 (proteasome 26S subunit, non-ATPase 8)
- Psma3 (proteasome 20S subunit alpha 3)
- Psmc1 (proteasome 26S subunit, ATPase 1)
- Psmb2 (proteasome 20S subunit beta 2)
- Psmb9 (proteasome 20S subunit beta 9)
- Psmb7 (proteasome 20S subunit beta 7)

Pathway: Proteasome degradation
Identifier: WP302
